# magnesium homeostasis variant

Organism: Caenorhabditis elegans
Source: WormBase phenotype annotations

Variations in the regulation of levels, transport, and metabolism of magnesium ions within an organism compared to control.

Genes whose perturbation gives this phenotype (2):
- gtl-1 (TRPM SLOG domain-containing protein): (allele) WBPaper00036046
- gtl-2 (LSDAT_euk domain-containing protein): (allele) WBPaper00036046

Identifier: WBPhenotype:0002030
Parent terms: is a metal homeostasis variant
